PIAS1
Homo sapiens, miEAA, TransmiR Transcription factors precursor

microRNAs (66):
- hsa-mir-10396a
- hsa-mir-548ah
- hsa-mir-5700
- hsa-mir-7977
- hsa-mir-12136
- hsa-mir-647
- hsa-mir-1-2
- hsa-mir-3655
- hsa-mir-3162
- hsa-mir-6802
- hsa-mir-4521
- hsa-mir-4457
- hsa-mir-548c
- hsa-mir-6803
- hsa-mir-133a-1
- hsa-mir-4477b
- hsa-mir-6851
- hsa-mir-1914
- hsa-mir-3185
- hsa-let-7c
- hsa-mir-7849
- hsa-mir-12132
- hsa-mir-125b-2
- hsa-mir-4455
- hsa-mir-6749
- hsa-mir-7-3
- hsa-mir-6878
- hsa-mir-1273c
- hsa-mir-6073
- hsa-mir-4661
- hsa-mir-1302-4
- hsa-mir-1343
- hsa-mir-6804
- hsa-mir-1178
- hsa-mir-6816
- hsa-mir-186
- hsa-mir-3978
- hsa-mir-5690
- hsa-mir-29c
- hsa-mir-1284
- hsa-mir-634
- hsa-mir-3662
- hsa-mir-6883
- hsa-mir-615
- hsa-mir-3618
- hsa-mir-6125
- hsa-mir-1306
- hsa-mir-5692b
- hsa-mir-4450
- hsa-mir-4477a
- hsa-mir-3192
- hsa-mir-4485
- hsa-mir-4690
- hsa-mir-99a
- hsa-mir-4678
- hsa-mir-29b-2
- hsa-mir-6760
- hsa-mir-3658
- hsa-mir-3648-2
- hsa-mir-6750
- hsa-mir-570
- hsa-mir-4729
- hsa-mir-3610
- hsa-mir-663a
- hsa-mir-4723
- hsa-mir-10399
